# Histiocytic syndrome

Organism: Homo sapiens
Source: DisGeNET, all sources
Class: Disease or Syndrome

Score below 0.1, mostly text-mined (21):
BRAF, ALK, SLC29A3, PTPRC, XIAP, CSF1R, EPHB2, HPRT1, IL6, KIF5B, POU6F1, MAPK1, MAP2K7, RAF1, RET, TIMP1, PPT2, ZHX2, TLR7, SEMA6A, FLCN

UMLS: C0398597
